# perinuclear endoplasmic reticulum lumen

Organism: Candida dubliniensis CD36
Source: Gene Ontology annotations
Aspect: cellular component
Evidence codes: IEA electronic annotation

The volume enclosed by the membranes of the perinuclear endoplasmic reticulum.

Genes annotated directly (1):
- KAR2 (Hsp70 family ATPase): located in, IEA

Identifier: GO:0099020
Parent terms: is a endoplasmic reticulum lumen; part of perinuclear endoplasmic reticulum
